GO term: protein-arginine omega-N asymmetric methyltransferase activity
Species: Mus musculus
Database: Gene Ontology annotations
Description: Catalysis of the addition of a second methyl group to methylated peptidyl-arginine. Methylation is on the same terminal nitrogen (omega nitrogen) residue that was previously methylated, resulting in asymmetrical peptidyl-N(omega),N(omega)-dimethylated arginine residues.
Identifier: GO:0035242
Synonyms: protein arginine omega-N asymmetric methylase activity; protein arginine omega-N asymmetric methyltransferase activity
Parent terms: is a protein-arginine N-methyltransferase activity
Aspect: molecular function
Evidence codes: EXP inferred from experiment; IBA biological aspect of ancestor; IDA direct assay; IEA electronic annotation; ISO sequence orthology; ISS sequence or structural similarity

Genes annotated directly (7):
- Prmt8 (protein arginine N-methyltransferase 8): enables, IEA; ISS; IBA; ISO
- Prmt2 (protein arginine N-methyltransferase 2): enables, EXP PMID:20798359; IEA
- Carm1 (coactivator-associated arginine methyltransferase 1): enables, IDA PMID:11341840; EXP PMID:17882261; EXP PMID:19843527; EXP PMID:19897492; 3 more
- Prmt6 (protein arginine N-methyltransferase 6): enables, EXP PMID:26070566; IEA; ISS; ISO
- Prmt1 (protein arginine N-methyltransferase 1): enables, EXP PMID:15327772; EXP PMID:19858291; IDA PMID:38006878; IDA PMID:12397599; 3 more
- Prmt3 (protein arginine N-methyltransferase 3): enables, IDA (has input UniProtKB:P15880) PMID:15473865; IEA; ISO
- Mettl23 (methyltransferase like 23): enables, EXP PMID:28930672; IEA
